Disease: familial encephalopathy with neuroserpin inclusion bodies
Species: Xenopus tropicalis
Database: Alliance of Genome Resources disease annotations
Description: A neurodegenerative disease that is characterized by intraneuronal inclusions of mutant neuroserpin resulting in progressive encephalopathy, dementia and seizures and has material basis in a mutation in the SERPINI1 gene inherited in an in autosomal dominant pattern.
Identifier: DOID:0050831
Synonyms: familial dementia with neuroserpin inclusion bodies; familial encephalopathy with Collins bodies; FENIB; SERPINI1-related disorder
Parent terms: is a autosomal dominant disease; is a Nervous System Heredodegenerative Disorders; is a Myoclonic Epilepsies
Evidence codes: IEA electronic annotation

Associated genes (4):
- serpinb1 (serpin family B member 1): implicated via orthology, IEA based on srp-2 (Cel)
- serpini1 (serpin family I member 1): implicated via orthology, IEA based on SERPINI1 (Hsa), Serpini1 (Mmu), srp-2 (Cel)
- serpinb4 (serpin peptidase inhibitor, clade B (ovalbumin), member 4): implicated via orthology, IEA based on SERPINB7 (Hsa), srp-2 (Cel)
- serpinf2 (serpin peptidase inhibitor, clade F (alpha-2 antiplasmin, pigment epithelium derived factor), member 2): implicated via orthology, IEA based on srp-2 (Cel)
